Organism: Homo sapiens
Source: ChEA3 tissue library, osteoblast
Content: genes co-expressed with the factor in samples of this tissue

Co-expressed genes (300):
FLT4, HOXB9, SBK2, FGFR4, PRRT4, MGAT5B, RASGRF1, NGFR, BEND4, HOXB8, CAMKV, HOXB6, HOXB5, ADGRA1, MNX1, SOX21, WT1, POU4F1, BPIFA1, KCNH2, NKX2-4, MYL2, BECN2, NCAPGP2, TAC3,
L1CAM, NKX2-1, XAGE1A, SGCA, AVPR2, C6orf15, RP1-302G2.5, GABRA3, MYL1, CHRND, PAX7, ELMOD1, SMYD1, TNNI1, MYH7, GATA5, MYBPC1, VGLL2, RP11-320N7.1, AC006022.4, AF238380.8, FAM166AP1, FGF4, FIGLA, IL6RP1,
MS4A13, OR7E83P, RP11-230C9.1, RP5-1100H13.3, RP5-831C21.1, SPIC, TRIM49D1, YY1P1, OR10R3P, GPR179, SHD, IRS4, MYOD1, MYF5, GAGE12C, GAGE12D, MAGEB2, RP11-408E5.4, RPL7P3, AC006548.26, AC073464.11, AP000362.1, CASP1P1, CH17-60O17.1, CH17-60O17.4,
CTD-2272G21.1, CTD-2526L21.2, CTD-2587H24.4, CTD-2651B20.2, CYP4F32P, DUX4L10, DUX4L11, DUX4L14, DUX4L15, ENSAP3, FAM8A3P, FGFR1OP2P1, GKN3P, HBZ, HMGB1P29, IGHV3-42, IGHV3-79, IGLV3-29, IGLV7-46, KRTAP8-2P, LA16C-349E11.1, MGAT2P1, MRPL50P1, MTCO2P4, MYCLP2,
NCOR1P3, OR8S21P, PPP1R26P3, PPP1R2P5, RP1-66C13.4, RP11-1149M3.2, RP11-130N24.2, RP11-16F15.4, RP11-179A10.3, RP11-197B12.1, RP11-294C11.11, RP11-294C11.3, RP11-300I6.5, RP11-366M4.14, RP11-432M8.19, RP11-544M22.3, RP11-636N17.1, RP11-983G14.2, RP4-607J2.1, RPP40P2, SSR1P2, TRBV12-2, TRIM43CP, TRIM51BP, UGT1A5,
UNCX, USP17L12, USP17L21, VDAC1P12, VN1R91P, LHX6, UTS2R, MEPE, RP6-24A23.6, KCNQ2, MYMK, NRAP, OR2W3, ACTC1, PAGE2, ELAVL2, MEIOB, F13A1, RAPSN, UTF1, FOXD3, NOP56P2, NPY5R, SFRP5, HOXB3,
DUSP9, CKM, CIR1P2, MAGEB6, DUSP13B, MYO18B, TNFRSF13C, CAV3, LBX1, PITX3, WNT3A, MSTN, MYL11, CDX2, TNNT2, CDH15, SOX8, MYOG, PRAME, ASB5, ALPK3, FNDC5, CHRNA1, SAGE1, KLK8,
CT45A10, MMP9, RP11-775A1.2, MAPK15, EPHA7, RP11-723C11.2, DUX4L13, GH2, IGHVII-65-1, ARHGAP40, BCAN, HS3ST5, HOXB4, CHRNB1, XIRP2, TNNC1, FXYD6, TNNT3, FITM1, SP9, KLHL41, GATM, PRF1, ACTA1, GATA4,
GZMB, CBFA2T3, GABRQ, HMX1, MB, HOOK1, PRR35, WNK2, PIK3AP1, MAGEA2, NNAT, MYO3A, KLHL40, TIE1, ARPP21, CHRNG, TOP2A, RBFOX1, TCF15, AMH, VAMP8, TRIM58, IGFBPL1, MYBPH, ACTB,
LYPD6, VASH2, FAM163B, GALNT13, JPH1, MAGEA1, ACTN2, NES, BMP7, ARHGAP4, EN2, CHRNA4, COX6A2, MYF6, PAGE5, SYCP2L, KCNJ4, OR2T8, PRPH, MUSK, RP11-551L14.8, CAMSAP3, DIPK1B, MATK, LTK,
OLIG2, CRPP1, RP11-641A6.8, HOXB7, NUP210P1, RP11-169D4.4, RPL23AP28, LMNB1, MPO, AC079987.2, RP13-26D14.2, RP11-872D17.8, QRFPR, ILF3, HAND1, LAD1, CACNG6, SKP2, COL2A1, MAGEA4, CKMT1B, MYCL, OR4F4, RAD21, POLE,
TRGV2, FXYD6-FXYD2, KCNG3, MEGF10, LRRC17, MCIDAS, NSD2, C12orf42, CGN, ARL6IP1, TICRR, RP5-862P8.2, NKX3-2, SOWAHA, NKX1-2, FRMPD1, RP1-85D24.1, FOLR1, DLL1, ADGRG6, RTN4R, CIT, CA2, RP11-415I12.2, MSLN

Transcription factor: TP73 (tumor protein p73)
